GO term: regulation of mitochondrial DNA metabolic process
Species: Rattus norvegicus
Database: Gene Ontology annotations
Description: Any process that modulates the frequency, rate or extent of mitochondrial DNA metabolic process.
Identifier: GO:1901858
Synonyms: regulation of mitochondrial DNA metabolism; regulation of mtDNA metabolic process; regulation of mtDNA metabolism
Parent terms: is a regulation of DNA metabolic process
Regulates: regulates mitochondrial DNA metabolic process
Child terms with annotated genes: regulation of mitochondrial DNA replication (6); negative regulation of mitochondrial DNA metabolic process (2); positive regulation of mitochondrial DNA metabolic process (3)
Aspect: biological process
Evidence codes: IEA electronic annotation; ISO sequence orthology

Genes annotated directly (1):
- Stox1 (storkhead box 1): involved in, IEA; ISO

Further genes annotated to more specific terms (6):
Atg7, Endog, Lig3, Mettl4, Mtnap1, Ssbp1
